Curated Gene Ontology annotations of one organism
Evidence codes: ISS sequence or structural similarity

L-tryptophan catabolic process (biological process, GO:0006569)
- kynA (Tryptophan 2,3-dioxygenase): involved in, ISS
- kynB (Kynurenine formamidase): involved in, ISS

glycerol metabolic process (biological process, GO:0006071)
- glpK (Glycerol kinase): involved in, ISS

L-tryptophan 2,3-dioxygenase activity (molecular function, GO:0004833)
- kynA: enables, ISS

arylformamidase activity (molecular function, GO:0004061)
- kynB: enables, ISS

glycerol kinase activity (molecular function, GO:0004370)
- glpK: enables, ISS

heme binding (molecular function, GO:0020037)
- kynA: enables, ISS

Organism: Bacillus mycoides KBAB4
